# cell adhesion mediated by integrin

Organism: Gallus gallus
Source: Gene Ontology annotations
Aspect: biological process
Evidence codes: IBA biological aspect of ancestor; IEA electronic annotation; ISS sequence or structural similarity

The attachment of a cell, either to another cell or to an underlying substrate such as the extracellular matrix, via an integrin, a heterodimeric adhesion receptor formed by the non-covalent association of particular alpha and beta subunits.

Genes annotated directly (2):
- ITGAV (integrin subunit alpha V): involved in, IEA; ISS
- ITGB1 (integrin subunit beta 1): involved in, IBA; IEA; ISS

Genes annotated directly: involved in, IEA (10):
A0A8V0ZI40, ADAM17, ADAM9, CCN3, COL16A1, FBN1, FYB2, ITGA11, ITGA2, SNED1

Genes annotated directly: involved in, IBA (4):
- LOC107049666 (integrin beta-7-like)
- ITGB5 (integrin subunit beta 5)
- ITGB4 (integrin subunit beta 4)
- ITGBL1 (integrin subunit beta like 1)

Genes annotated directly: involved in, IBA; IEA (4):
- MMRN1 (multimerin 1)
- ITGB3 (integrin subunit beta 3)
- ITGB6 (integrin subunit beta 6)
- ITGB2 (integrin subunit beta 2)

Further genes annotated to more specific terms (2):
- ITGA4 (integrin subunit alpha 4)
- ITGA2B (integrin subunit alpha 2b)

Identifier: GO:0033627
Synonyms: cell adhesion mediated by integrin complex
Parent terms: is a cell adhesion
Child terms with annotated genes: cell-cell adhesion mediated by integrin (6)
